# NONMMUG031456

Organism: Mus musculus
Source: miEAA, NPInter mature

microRNAs (15):
mmu-miR-497a-5p mmu-miR-195a-5p mmu-miR-6342 mmu-miR-6353 mmu-miR-425-5p mmu-miR-1907 mmu-miR-322-5p mmu-miR-6419 mmu-miR-338-3p mmu-miR-15a-5p mmu-miR-503-5p mmu-miR-16-5p mmu-miR-340-5p mmu-miR-15b-5p mmu-miR-489-3p
